PMC9510835-Table 2.docx-13-RAF1 RAF1
Homo sapiens, Enrichr library Rummagene kinases

Study: PMC9510835
Set type: gene sets mined from supplementary tables of open-access papers
Resource: https://rummagene.com/

Genes (44):
- RBM47 (RNA binding motif protein 47)
- SIRPA (signal regulatory protein alpha)
- PHC2 (polyhomeotic homolog 2)
- MXD1 (MAX dimerization protein 1)
- RNF149 (ring finger protein 149)
- NDEL1 (nudE neurodevelopment protein 1 like 1)
- CSF3R (colony stimulating factor 3 receptor)
- MME (membrane metalloendopeptidase)
- PFKFB4 (6-phosphofructo-2-kinase/fructose-2,6-biphosphatase 4)
- FPR1 (formyl peptide receptor 1)
- IFNGR1 (interferon gamma receptor 1)
- ITPRIP (inositol 1,4,5-trisphosphate receptor interacting protein)
- CXCR1 (C-X-C motif chemokine receptor 1)
- EXOC6 (exocyst complex component 6)
- NRBF2 (nuclear receptor binding factor 2)
- CEBPB (CCAAT enhancer binding protein beta)
- CMTM2 (CKLF like MARVEL transmembrane domain containing 2)
- GAB2 (GRB2 associated binding protein 2)
- LYN (LYN proto-oncogene, Src family tyrosine kinase)
- TALDO1 (transaldolase 1)
- STX3 (syntaxin 3)
- MSRB1 (methionine sulfoxide reductase B1)
- NFIL3 (nuclear factor, interleukin 3 regulated)
- LY96 (lymphocyte antigen 96)
- CHST15 (carbohydrate sulfotransferase 15)
- QPCT (glutaminyl-peptide cyclotransferase)
- DYSF (dysferlin)
- NUMB (NUMB endocytic adaptor protein)
- RNF24 (ring finger protein 24)
- NCF2 (neutrophil cytosolic factor 2)
- RALB (RAS like proto-oncogene B)
- COP1 (COP1 E3 ubiquitin ligase)
- NAMPT (nicotinamide phosphoribosyltransferase)
- HSPA1A (heat shock protein family A (Hsp70) member 1A)
- PYGL (glycogen phosphorylase L)
- IGF2R (insulin like growth factor 2 receptor)
- AQP9 (aquaporin 9)
- ST6GALNAC2 (ST6 N-acetylgalactosaminide alpha-2,6-sialyltransferase 2)
- RTN3 (reticulon 3)
- GCA (grancalcin)
- MGAM (maltase-glucoamylase)
- SRGN (serglycin)
- MEGF9 (multiple EGF like domains 9)
- GAB4 (GRB2 associated binding protein family member 4)
